COV504
Homo sapiens, Enrichr library DepMap WG CRISPR Screens Broad CellLines 2019

Set type: genes whose CRISPR knockout reduces the fitness of a cancer cell line
Resource: https://depmap.org/

Genes (325):
AAAS, ABHD17A, ABT1, ACOT12, ACTR3, ADAR, ADAT3, ADSS2, ALDH18A1, ALG6, ALG8, ANKRD11, ANKRD52, ANKS6, APC, ARF1, ARHGEF7, ARID2, ARMC6, ARMH3, ARPC2, ASF1B, ASNS, ATIC, ATP1B3,
ATP5MC1, ATP5MG, ATP5PB, ATP5PF, ATP6V0D1, ATXN10, ATXN7L3, BBLN, BRD2, BRPF1, C17orf58, C19orf25, C3orf38, CA5A, CAMKK2, CAMLG, CAPS, CCDC106, CCDC137, CCDC144A, CCNT1, CDK12, CENPP, CEP55, CEP68,
CERT1, CHLSN, CHP1, CHTOP, CIMIP2A, CLCC1, CLPS, COA5, COG5, COG6, COG7, COIL, COX10, COX11, COX18, CPAMD8, CPAP, CRK, CRYGB, CTAGE9, CTBP2, CTXN1, CUL7, CWC25, CYB5R4,
CYFIP1, DCPS, DDN, DDX39B, DERL2, DIDO1, DLD, DLST, DMRTA2, DNAJC19, DOCK7, DPM1, DPPA5, DROSHA, DSCC1, EAF1, EGLN2, EIF3J, EIF4EBP1, ELMO2, ELOVL1, ELP4, EPC2, ESCO2, EXT2,
FAM120A2P, FBN3, FDX1, FGFR1OP2, FH, FLII, FOSL1, FPGS, FRG1, FSAF1, GAB2, GART, GATAD2A, GET4, GGNBP2, GNAQ, GNPNAT1, GPAT2, GPATCH1, GPHRA, GPI, GTF2H2, GTF3C3, GTSE1, H2BC10,
H2BC15, H4C12, HDAC7, HS6ST1, IBA57, ILK, IPO5, ITGAV, ITGB5, KCNA10, KCNJ4, KDSR, KIF20A, KIF20B, KIF2C, KNTC1, KPNA6, KRAS, KRT17, KRTDAP, KXD1, LCN10, LIAS, LIMS1, LIN52,
LINC02875, LIPT1, LLPH, LSM10, LTB4R2, LTBP3, LUC7L2, MAD2L1BP, MAG, MBD3L2, MDC1, MED25, MEN1, METTL23, MMACHC, MPI, MRPL1, MRPL51, MRPS28, MTHFD1, MZF1, NAGLU, NAMPT, NCOA4, NDUFAF7,
NDUFB7, NDUFB9, NDUFS3, NDUFS8, NISCH, NMNAT1, NSUN4, NUFIP1, NUP58, OGDH, OGFR, OPA1, OR4N2, OR8I2, OST4, OVCA2, OVOL2, PABIR1, PAICS, PCNX3, PDCL, PDK2, PDZK1IP1, PEX1, PFAS,
PFDN4, PGM3, PGPEP1, PI4KB, PIGH, PIGO, PIGT, PKN2, PLEKHN1, PNRC2, POC1A, POLE3, POLE4, POLR1G, PPIAL4D, PRAMEF5, PRP4K, PRPF39, PSAT1, PTAR1, PTMA, PXN, RAB10, RAB4A, RAC3,
RAD1, RANBP1, RAPGEF1, RBM4, RBSN, RFC1, RFK, RHEB, RHOA, RNASEH2A, RNF123, RPIA, RPUSD3, RPUSD4, RSAD1, SCPEP1, SEPHS1, SGPP1, SHOC2, SLBP, SLC10A7, SLC35B2, SLC39A10, SLC3A2, SLC4A5,
SLMAP, SMG8, SNRPB2, SOS1, SPTLC2, SPTSSA, SRD5A3, SSB, SSR2, STK11, STRA13, STT3B, SYNCRIP, SYT15, SYT5, SYVN1, TAF1A, TBL1XR1, TEAD4, TIPRL, TLK2, TM7SF2, TM9SF2, TMED10, TMEM240,
TOX4, TRAPPC13, TRIM28, TRIM49C, TRIP13, TRMT10C, TRMT61A, TVP23C, UBE2G2, UBE2J2, UBE2S, UBE2Z, UBIAD1, UCHL5, UGP2, UPF3A, USE1, USH1G, USP17L5, USP18, UTP6, UXS1, VCL, VPS45, VPS54,
VSIG10L, VTI1B, WASHC3, WDR62, WDR83, WDR83OS, WWTR1, XYLT2, YJEFN3, YPEL1, YTHDF2, ZACN, ZC3H11A, ZC3H13, ZC3HC1, ZDHHC7, ZEB1, ZFP36L1, ZFR, ZGRF1, ZNF133, ZNF335, ZNF469, ZNHIT1, ZPBP2
